# TPRX1 (tetrapeptide repeat homeobox 1)

Organism: Homo sapiens
Source: ChEA3 tissue library, adipose
Content: genes co-expressed with the factor in samples of this tissue

Co-expressed genes (300):
TCHHL1, GGT2P, OPN1MW3, RP11-159H10.1, ERVW-2, OR1D2, OR1D4, AC139712.2, EEF1GP6, GAB4, OR6P1, OR5B21, PRR30, AK6P1, LBX1, OR6D1P, MTCYBP20, RP11-25D10.2, RP11-313I2.7, HNRNPA1P6, AK6P2, KRT42P, UBE2DNL, OPRPN, RP11-566K19.12,
AVPR1B, RP11-432M8.5, OR11I1P, OR11H13P, CT45A2, SPATA31D4, OR1M1, SSX5, RP11-638I8.1, KNOP1P5, OR2AF1P, KRT8P22, TPM3P2, BCL9P1, HNRNPDP1, FRMPD2, MTND5P9, OR6B2, PRR20C, OR1I1, NPAP1P6, ZNF859P, GS1-388B5.1, TFAP2D, RP11-505K1.1,
MTCO1P49, DCAF8L1, RP11-417J1.3, KIR3DL3, WASF1P1, PHF21B, ITIH6, SPMIP8, KIR3DL2, FSHR, KLF2P2, RNASE11, MTND6P9, GOLGA6L1, OR2AT4, USP17L20, SMR3A, SPMIP5, CA10, KRTAP10-5, SPANXN1, DIPK1C, OR6K2, OR2H5P, NAT16,
AL356289.1, TLX1, AGBL4, RP11-144M17.1, PAEP, DPYSL5, CHRNB4, OR5M5P, TTLL2, OR1P1, CDC27P3, OR10G3, MTND5P21, GABRQ, ANKRD34C, MUC17, CDHR4, ABHD12B, NPAP1P4, MTCO3P18, SCGB3A2, GOLGA6L7, LMX1B, SRRM1P3, OR1L8,
RDH8, KCNK18, DUOX2, RP11-463C8.5, HRG, AC009299.4, VAX1, OR2T1, MTND5P35, HTR1D, MTCYBP23, MAST1, SPATA31A7, C1orf94, SCN2B, RP11-1379J22.7, CALB1, AC092933.4, P2RX5-TAX1BP3, MTCYBP13, ZNF716, NCAN, PCDH11X, IRGM, ZNF620,
CALN1, AL354828.2, AL354828.1, EXD1, REXO1L1P, PTGES3L, SFTPB, POU2AF1, DDX3P3, TMEM212, OPN1LW, PRAMEF25, GOLGA8F, MUC12, RP11-240B13.2, KRTAP9-6, RP5-1000K24.2, UGT3A1, RP3-522P13.2, RHBG, HHLA1, MAB21L3, KRT9, ZNF556, AGBL1,
STMND1, CYP2B6, RP11-483E23.2, MROH7, OR2T34, MGC2752, MAS1, TEX13D, OR8G1, CXXC1P1, CA5A, NADSYN1, COL6A4P1, GRM2, CTB-134H23.3, KCNH6, L2HGDH, PLA2G2C, GABRP, ADAM3A, MTCO1P48, RESP18, TMEM52B, LRRK1, OR4D2,
MROH3P, UBTFL1, FCRL4, IL9RP2, HYDIN, HNRNPA3P13, WFDC8, MS4A18, MYT1L, HHLA2, ANP32D, GABRR1, ADGRG4, HTR4, SLC5A5, RPS6P20, OR7D2, COX6B2, NOS2P3, DAO, CCER1, HAP1, BNIP3P37, SMR3B, LRTOMT,
OR10H4, SPATA31F2P, OR9Q2, RP11-153I24.5, SPATA31D1, OR4D9, MTND4P2, RP5-859M6.1, GPX5, SH2D3A, XKR9, CICP26, PACRGL, ADAM29, CFAP92, BCL2L14, IL40, MAP3K15, RP11-624J6.2, MTCO1P25, SSX4, SSX4B, FAM169BP, PROP1, RP11-331G2.6,
LDHBP1, MTCO1P1, CFAP74, CCDC144NL, MTCYBP5, U82695.5, FRG2DP, HNRNPA3P12, SLC19A4P, PCDH11Y, TMEM182, DMBX1, SULT2A1, GU182357.6, HERC2P8, C4orf36, HERC2P5, SGSM1, KLF2P4, CYSLTR1, RP11-809N15.3, MUC13, RIMS2, RP11-125H8.1, RPL39L,
FAR2P1, GFI1B, C13orf42, SLC35E3, TUBAP1, RP11-793H4.1, DSG3, RP11-597A11.3, RP11-294C11.10, CRLF2, SLC44A3-AS1, ASIC4, STRC, CFAP54, RNFT2, OR4A14P, ATP9B, KCNA7, PRR20A, PRR20B, PRR20D, PRR20E, FUT8, HMGB1P39, MTND5P32,
FAM221B, SLC9A4, CRX, SULT1B1, C12orf76, MPIG6B, MTCYBP12, IGHVII-30-43, PRAMEF9, OR6C4, RP11-1023L17.2, PABPC1P8, GSG1, XXBAC-BCX105G6.12, IFNA7, C10orf71, MTCO3P29, EIF2AP4, ZNF724, CATSPERG, OR10D3, MTATP6P3, AL023806.1, SAXO5, PLEKHD1
